Planorbella trivolvis: curated Gene Ontology annotations
Source: UniProt-GOA
Evidence codes: ISS sequence or structural similarity

ATP hydrolysis activity (molecular function, GO:0016887)
- Q964D9 (Actin, cytoplasmic): enables, ISS
